Disease: apparent mineralocorticoid excess syndrome
Species: Homo sapiens
Database: Alliance of Genome Resources disease annotations
Description: A steroid inherited metabolic disorder characterized by decreased conversion of biologically active cortisol to inactive cortisone resulting in low aldosterone levels, metabolic alkalosis, hypernatremia, hypokalemia and early-onset severe hypertension that has material basis in homozygous or compound heterozygous mutation in the HSD11B2 gene on chromosome 16.
Identifier: DOID:4367
Synonyms: 11-beta-hydroxysteroid dehydrogenase deficiency type 2; AME; AME1; apparent mineralocorticoid excess; cortisol 11-beta-ketoreductase deficiency; HSD11B2-RELATED CONDITION
Parent terms: is a steroid inherited metabolic disorder; is a syndrome; is a adrenal gland hyperfunction
Evidence codes: IAGP association of genotype and phenotype

Associated genes (1):
- HSD11B2 (hydroxysteroid 11-beta dehydrogenase 2): implicated, IAGP
